Organism: Bos taurus
Source: Gene Ontology annotations
Aspect: molecular function
Evidence codes: IBA biological aspect of ancestor; IEA electronic annotation

Genes annotated directly (2):
- GPR143 (G protein-coupled receptor 143): enables, IEA; IBA
- YARS2 (tyrosyl-tRNA synthetase 2): enables, IEA

GO term: L-tyrosine binding
Binding to L-tyrosine, 2-amino-3-(4-hydroxyphenyl)propanoic acid.
Identifier: GO:0072545
Synonyms: L-Tyr binding
Parent terms: is a amino acid binding; is a carboxylic acid binding; is a cation binding
